Organism: Xenopus tropicalis
Source: Gene Ontology annotations
Aspect: cellular component
Evidence codes: IBA biological aspect of ancestor

Genes annotated directly: part of, IBA (5):
utp18, wdr3, pwp2, wdr36, utp6

GO term: Pwp2p-containing subcomplex of 90S preribosome
A protein complex that forms a subcomplex of the 90S preribosome and can interact directly with the 5' External Transcribed Spacer (ETS) of the full length pre-rRNA transcript. In S. cerevisiae, it sediments at 25-30 S and is composed of Pwp2p, Dip2p, Utp21p, Utp13p, Utp18p, and Utp6p.
Identifier: GO:0034388
Synonyms: 25-30 S subcomplex of 90S preribosome; UTP-B complex
Parent terms: is a nuclear protein-containing complex; part of nucleolus; part of 90S preribosome
